# hydrolethalus syndrome

Organism: Danio rerio
Source: Alliance of Genome Resources disease annotations
Evidence codes: IEA electronic annotation

A syndrome characterized by multiple fetal developmental defects including polydactyly and central nervous system malformations that results from a single amino acid mutation of D211G of the HYLS1 gene which plays a central role in cilia formation.

Associated genes (2):
- hyls1 (HYLS1 centriolar and ciliogenesis associated): implicated via orthology, IEA based on HYLS1 (Hsa), hyls-1 (Cel)
- kif7 (kinesin family member 7): implicated via orthology, IEA based on Kif7 (Mmu)

Identifier: DOID:0050779
Synonyms: Salonen-Herva-Norio syndrome
Parent terms: is a autosomal recessive disease; is a hydrocephalus; is a polydactyly; is a congenital heart disease; is a syndrome; is a Congenital Hand Deformities
Child terms with annotated genes: hydrolethalus syndrome 1 (1); hydrolethalus syndrome 2 (1)
